choline kinase activity
Schizosaccharomyces pombe, Gene Ontology annotations

Catalysis of the reaction: ATP + choline = ADP + choline phosphate + 2 H+.

Identifier: GO:0004103
Parent terms: is a kinase activity; is a phosphotransferase activity, alcohol group as acceptor
Aspect: molecular function
Evidence codes: IBA biological aspect of ancestor; IEA electronic annotation; ISS sequence or structural similarity

Genes annotated directly (1):
- eki1 (choline kinase): enables, IEA; ISS; IBA
